positive regulation of cellular response to drug
Rattus norvegicus, Gene Ontology annotations

Any process that activates or increases the frequency, rate or extent of cellular response to drug.

Identifier: GO:2001040
Parent terms: is a positive regulation of cellular process; is a positive regulation of response to drug; is a regulation of cellular response to drug
Regulates: positively regulates cellular response to xenobiotic stimulus
Aspect: biological process
Evidence codes: IEP expression pattern

Genes annotated directly (1):
- Sufu (SUFU negative regulator of hedgehog signaling): involved in, IEP PMID:30790292
